Organism: Rattus norvegicus
Source: Rat Genome Database disease ontology annotations
Evidence codes: ISO sequence orthology

Genes annotated directly (1):
- Smad2 (SMAD family member 2): ISO from OMIM; ISO from ClinVar PMID:15210694

Disease: Loeys-Dietz syndrome 6
A Loeys-Dietz syndrome characterized by aortic/arterial aneurysm and dissection in association with connective tissue findings that has material basis in heterozygous mutation in the SMAD2 gene (601366) on chromosome 18q21.
Identifier: DOID:0060964
Synonyms: LDS6
Parent terms: is a Loeys-Dietz syndrome
